PLAGL1 (PLAG1 like zinc finger 1)
Homo sapiens, ChEA3 tissue library, muscle

Content: genes co-expressed with the factor in samples of this tissue

Co-expressed genes (300):
CAPN6, NRK, PEG10, COL6A6, ARHGAP36, CHODL, AC240274.1, IGSF1, NNAT, ITM2A, KRT39, PRND, PRR32, OGN, PLP1, HIF3A, MYH3, FNDC1, MAGEL2, PEG3, MYL5, ERBB3, INS-IGF2, TCEAL7, VWA5A,
CLCN5, CNTNAP4, C1QTNF3, SLC15A2, IL17B, KRT40, EMILIN3, OTOF, TACR3, DCAF12L2, KIF24, MYO16, MYH8, ASPN, TPPP3, DBX1, FGFRL1, TSPAN12, C1QTNF2, PAFAH2, LSM3P3, SQSTM1P1, ENPP6, AGTR2, TMEM26,
ARMCX4, CALCR, SAGE2P, ARK2C, WDR44, DCAF12L1, STAC, CCN3, DRD5P1, LRTM1, KCNE5, NID1, KLHL13, RP11-196G11.1, MATN2, SHANK1, FGF4, MAPK8IP1, HBG1, SEPTIN4, IL17RD, EDA, SHISA6, PROM1, SOSTDC1,
KCNMB2, CA10, IGDCC4, IL20RA, GNB3, MRAP2, EFS, ANKRD50, GCG, MADCAM1, TCF7L2, SRGAP2, GPC4, MEOX2, GAS7, KERA, TRERF1, SEMA6A, NBPF1, DCX, TNMD, GPX7, RTN4RL2, APLNR, BRD3,
GATM, UBTD2, COL20A1, HBG2, FAM171A2, TENM1, MSL1, ZNF135, CSRNP3, PROKR1, TCAF1, RPSAP63, TTYH2, FHDC1, FTH1P22, COL27A1, SGCE, EPB41L2, NBPF11, CETP, MEST, FZD10, EGFL6, DIPK1C, NHSL1,
NDN, PLCE1, DCHS2, TCF12, EBF3, KCTD12, INKA2, VSTM4, PRTN3, PAX7, EIF3E, ITGA9, MC5R, COL21A1, MPO, BCHE, TRIM10, CD34, PALM2AKAP2, GFRA1, ATP1B4, SPP1, C1orf105, SCN7A, POGLUT3,
MARCKS, RIMKLB, WIPF1, B3GLCT, BCORL1, GABRQ, CACNG4, DPYSL5, SKI, BOC, SP3P, CITED1, AFAP1L2, SESN3, TRIQK, CYS1, FGFR4, FAM81B, ATP9A, SPRY1, ARHGEF40, ZNF521, LY6H, HBE1, HS6ST2,
PUM2, RNF217, MBOAT2, NCOA1, CAMK4, VWA1, EFCAB14, GLCE, NRXN1, ATF7, HRH3, SLC7A10, TCF3, CCNG2, PJA1, IFT122, UCMA, TCF7L1, KATNBL1, PRDM11, PIEZO2, VPREB1, RAP2C, TIA1, CDKN1C,
FOS, PRG3, NET1, RTL1, MAGED2, EBF2, THBS3, KREMEN1, UGT3A1, CREB5, OLFML2A, PCDH12, EIF3L, GPR37, ALAS2, LTK, ADCYAP1R1, TIMD4, MMP16, ADAM22, ZNF300P1, GRB2, DTX4, NOTCH1, NTNG1,
TRPC6, SLC16A2, SRGAP3, KLF3, MTCL2, SP5, ZNF334, ZNF202, GLI3, SCN3B, NPAS3, SPRED2, PLPPR1, ZNF488, TCF4, NBPF15, CXCL13, GNG2, SPRY4, FMNL3, AKAP4, BTNL2, MOV10, LRCH1, SHISAL1,
RPL27A, DLK1, GXYLT1, PRCP, PCGF3, TTC28, TNN, WASF2, TRO, DENND2A, AUTS2, MBNL3, SMAD5, OLFML1, SPRED1, DRD5P2, IGF2, DEFA3, OXER1, NBPF20, HNRNPA3, SDK2, COLEC12, CASP2, STIM2,
ESYT3, ATP5PBP2, C5, SLF2, SLC36A1, CTD-2545G14.7, DCHS1, OCA2, MTMR11, NCBP3, AVPR1B, TSHZ3, LZTS1, NRCAM, PLD4, TMTC2, APAF1, DSCAM, EML6, LRRC70, SOX10, ZNF711, RNF24, CTNND1, ZNF618
